# thiamine biosynthetic process

Organism: Nakaseomyces glabratus CBS 138
Source: Gene Ontology annotations
Aspect: biological process
Evidence codes: IEA electronic annotation; ISO sequence orthology

The chemical reactions and pathways resulting in the formation of thiamine (vitamin B1), a water soluble vitamin present in fresh vegetables and meats, especially liver.

Genes annotated directly (3):
- CAGL0M01166g: acts upstream of or within, IEA
- CAGL0M00242g: acts upstream of or within, IEA
- THI6 (bifunctional hydroxyethylthiazole kinase/thiamine-phosphate diphosphorylase): acts upstream of or within, ISO PMID:20968298

Identifier: GO:0009228
Synonyms: thiamin anabolism; thiamin biosynthetic process; thiamine biosynthesis; thiamine formation; thiamine synthesis; vitamin B1 biosynthesis
Parent terms: is a thiamine metabolic process; is a primary alcohol biosynthetic process; is a thiamine-containing compound biosynthetic process
